Relations of Homo sapiens EPPK1 in curated interaction databases, through Pathway Commons

EPPK1 interacts with AAR2 (BioGRID) [PMID 28515276]; AGR2 (BioGRID) [PMID 30575818]; AKAP1 (BioGRID) [PMID 34079125]; ANLN (BioGRID) [PMID 31586073]; AR (BioGRID) [PMID 32814769]; ARF6 (IntAct/BioGRID) [PMID 17353931]; ARMC8 (BioGRID) [PMID 29911972]; ASCL1 (BioGRID) [PMID 33961781]; AURKB (BioGRID) [PMID 31586073]; AXL (IntAct/BioGRID) [PMID 35384245]; BAP1 (BioGRID) [PMID 35446349]; BCL9 (BioGRID) [PMID 31073027]; BMI1 (IntAct) [PMID 34316702]; C18orf21 (BioGRID) [PMID 33961781]; CAPN1 (BioGRID) [PMID 35831314]; CCDC8 (BioGRID) [PMID 24711643]; CCDC82 (BioGRID) [PMID 33961781]; CCNF (BioGRID) [PMID 36114006]; CCR1 (BioGRID) [PMID 33961781]; CDC42BPA (BioGRID) [PMID 35271311]; CDC5L (IntAct/BioGRID) [PMID 20467437]; CDK15 (IntAct/BioGRID) [PMID 28514442, 33961781]; CDKN1A (BioGRID) [PMID 23443559]; CEP120 (IntAct/BioGRID) [PMID 26638075]; CEP250 (BioGRID) [PMID 23443559].
EPPK1 interacts with CERS2 (BioGRID) [PMID 33961781]; CERS3 (BioGRID) [PMID 33961781]; CFLAR (IntAct) [PMID 17353931]; CFTR (IntAct/BioGRID) [PMID 26618866, 29924966, 36012204]; CHMP4B (BioGRID) [PMID 31586073]; CIC (BioGRID) [PMID 29844126]; CIT (BioGRID) [PMID 31586073]; CLEC4D (BioGRID) [PMID 34709727]; CLEC4E (BioGRID) [PMID 34709727]; CNTROB (IntAct/BioGRID) [PMID 26638075]; CORO1B (BioGRID) [PMID 22939629]; CTDSPL2 (BioGRID) [PMID 26674342]; CUL3 (IntAct/BioGRID) [PMID 21145461, 35563538]; CUL4A (BioGRID) [PMID 32235678]; CUL7 (BioGRID) [PMID 24711643]; DDX19B (IntAct/BioGRID) [PMID 26186194, 28514442]; DDX3X (BioGRID) [PMID 22939629]; DEPDC1B (BioGRID) [PMID 32203420]; DYNC1H1 (BioGRID) [PMID 22939629]; ECT2 (BioGRID) [PMID 31586073]; EGFR (HPRD) [PMID 12577067]; EPB41L4A (BioGRID) [PMID 34079125]; ESR1 (IntAct/BioGRID) [PMID 21182205]; ESR2 (BioGRID) [PMID 29509190]; FAM227B (BioGRID) [PMID 33961781].
EPPK1 interacts with FANCD2 (BioGRID) [PMID 31180492]; FCF1 (IntAct/BioGRID) [PMID 28514442, 33961781]; FGF11 (BioGRID) [PMID 28027390]; FGL1 (IntAct/BioGRID) [PMID 26186194, 28514442, 33961781]; FLT3 (IntAct/BioGRID) [PMID 35384245]; G3BP1 (BioGRID) [PMID 26777405]; GABARAPL1 (IntAct) [PMID 20562859]; GABARAPL2 (IntAct) [PMID 17353931]; GNB2 (BioGRID) [PMID 37689310]; GOT1 (BioGRID) [PMID 33961781]; GRB2 (IntAct/BioGRID) [PMID 12577067]; GSTK1 (IntAct/BioGRID) [PMID 17353931]; GUCY1A1 (BioGRID) [PMID 33961781]; H2AC4 (BioGRID) [PMID 27248496]; H2AC8 (BioGRID) [PMID 27248496]; H2BC3 (BioGRID) [PMID 27248496]; H4C1 (BioGRID) [PMID 27248496]; H4C11 (BioGRID) [PMID 27248496]; H4C12 (BioGRID) [PMID 27248496]; H4C13 (BioGRID) [PMID 27248496]; H4C14 (BioGRID) [PMID 27248496]; H4C15 (BioGRID) [PMID 27248496]; H4C16 (BioGRID) [PMID 27248496]; H4C2 (BioGRID) [PMID 27248496]; H4C3 (BioGRID) [PMID 27248496].
EPPK1 interacts with H4C4 (BioGRID) [PMID 27248496]; H4C5 (BioGRID) [PMID 27248496]; H4C6 (BioGRID) [PMID 27248496]; H4C8 (BioGRID) [PMID 27248496]; H4C9 (BioGRID) [PMID 27248496]; HCN1 (BioGRID) [PMID 33961781]; HDAC6 (BioGRID) [PMID 35676659]; HNRNPA1 (BioGRID) [PMID 25324306]; HSPA1A (BioGRID) [PMID 32687490]; HSPA1B (BioGRID) [PMID 32687490]; HSPA7 (BioGRID) [PMID 32687490]; HTT (IntAct/BioGRID) [PMID 25959826]; IFITM1 (BioGRID) [PMID 34709727]; IFITM3 (BioGRID) [PMID 34709727]; IKBKG (IntAct) [PMID 14743216]; INPP5K (IntAct) [PMID 17353931]; ISG15 (BioGRID) [PMID 16009940]; KCNJ2 (BioGRID) [PMID 29549164]; KIF14 (BioGRID) [PMID 31586073]; KIF20A (BioGRID) [PMID 31586073]; KIF23 (BioGRID) [PMID 31586073]; KLHL11 (BioGRID) [PMID 33961781]; KRT14 (BioGRID) [PMID 33961781]; KRT18 (BioGRID) [PMID 34079125, 35271311]; KRT23 (BioGRID) [PMID 33961781].
EPPK1 interacts with KRT27 (BioGRID) [PMID 33961781]; KRT3 (BioGRID) [PMID 33961781]; KRT31 (BioGRID) [PMID 33961781]; KRT32 (BioGRID) [PMID 33961781]; KRT33B (BioGRID) [PMID 33961781]; KRT4 (BioGRID) [PMID 33961781]; KRT7 (BioGRID) [PMID 33961781]; KRT72 (BioGRID) [PMID 33961781]; KRT73 (BioGRID) [PMID 33961781]; KRT75 (BioGRID) [PMID 33961781]; KRT78 (BioGRID) [PMID 33961781]; KRT8 (BioGRID) [PMID 34079125]; KRT82 (BioGRID) [PMID 33961781]; KRT86 (BioGRID) [PMID 33961781]; LMNB1 (BioGRID) [PMID 34079125]; LRRC10 (BioGRID) [PMID 33961781]; MAD2L2 (BioGRID) [PMID 30154076]; MAP1B (BioGRID) [PMID 35777956]; MAP3K1 (IntAct) [PMID 14743216]; MAP3K3 (IntAct) [PMID 14743216]; MAP3K8 (IntAct) [PMID 14743216]; MATR3 (BioGRID) [PMID 29511296]; MCM2 (BioGRID) [PMID 25963833]; MERTK (IntAct/BioGRID) [PMID 35384245]; MOB3C (BioGRID) [PMID 37536630].
EPPK1 interacts with MRPL12 (BioGRID) [PMID 22939629]; MYC (IntAct) [PMID 17353931]; NBR1 (BioGRID) [PMID 33545068]; NEFM (BioGRID) [PMID 33961781]; NHLRC2 (BioGRID) [PMID 31594818]; NKAIN3 (BioGRID) [PMID 33961781]; NME2 (IntAct/BioGRID) [PMID 17353931]; NUDCD1 (IntAct) [PMID 29021621]; NUDCD2 (BioGRID) [PMID 32665550]; NUP155 (BioGRID) [PMID 34079125]; OBSL1 (BioGRID) [PMID 24711643]; OR2A4 (BioGRID) [PMID 33961781]; PEX3 (BioGRID) [PMID 34079125]; PHB2 (IntAct/BioGRID) [PMID 17353931]; PHLPP1 (BioGRID) [PMID 33397691]; PIAS1 (BioGRID) [PMID 34537242]; PIGT (BioGRID) [PMID 33961781]; PIH1D1 (BioGRID) [PMID 28515276]; PINK1 (BioGRID) [PMID 31300519]; PINX1 (IntAct) [PMID 17353931]; PLEKHA4 (BioGRID) [PMID 31091453]; POC5 (IntAct/BioGRID) [PMID 26638075, 30845169]; PPP2R2B (BioGRID) [PMID 33961781]; PRC1 (BioGRID) [PMID 31586073]; PRKN (BioGRID) [PMID 35256949, 35509820].
EPPK1 interacts with PRPF8 (BioGRID) [PMID 28515276]; PTDSS1 (BioGRID) [PMID 33961781]; PTP4A3 (IntAct) [PMID 17353931]; RASGRF2 (BioGRID) [PMID 17353931]; RBM24 (IntAct/BioGRID) [PMID 26186194, 28514442, 33961781]; RHOA (BioGRID) [PMID 31871319]; RHOB (BioGRID) [PMID 34079125]; RHOF (BioGRID) [PMID 31871319]; RIGI (BioGRID) [PMID 32513696]; RMND5A (BioGRID) [PMID 29911972]; RNF17 (BioGRID) [PMID 32460013]; RNMT (BioGRID) [PMID 35831314]; ROR1 (IntAct/BioGRID) [PMID 35384245]; ROS1 (IntAct/BioGRID) [PMID 35384245]; RPGRIP1L (IntAct/BioGRID) [PMID 26638075]; RTN4 (BioGRID) [PMID 22939629]; SAFB (BioGRID) [PMID 22939629]; SARAF (BioGRID) [PMID 33961781]; SIRT7 (BioGRID) [PMID 22586326]; SKI (BioGRID) [PMID 25670202]; SMARCB1 (IntAct) [PMID 30108113]; SNW1 (IntAct/BioGRID) [PMID 20467437]; SPC25 (BioGRID) [PMID 35831314]; SPDL1 (BioGRID) [PMID 30258100]; SQSTM1 (IntAct) [PMID 20562859].
EPPK1 interacts with SRRM2 (BioGRID) [PMID 16159877]; SRSF9 (BioGRID) [PMID 22939629]; ST6GALNAC6 (BioGRID) [PMID 33961781]; STK4 (IntAct) [PMID 23386615]; STX17 (BioGRID) [PMID 33961781]; SUMO2 (BioGRID) [PMID 32786267]; TBC1D22B (IntAct/BioGRID) [PMID 28514442, 33961781]; TIFAB (IntAct) [PMID 32101751]; TIPARP (BioGRID) [PMID 35439318]; TMPRSS2 (BioGRID) [PMID 34709727]; TNFRSF1A (IntAct) [PMID 14743216]; TNFRSF1B (IntAct) [PMID 14743216]; TOP3B (BioGRID) [PMID 34709727, 35748872]; TP53 (IntAct/BioGRID) [PMID 34591612]; TRAF6 (IntAct/BioGRID) [PMID 17353931]; TRDMT1 (IntAct) [PMID 17353931]; TRIM28 (BioGRID) [PMID 29955894]; TRIM37 (BioGRID) [PMID 33194618]; TRMT61A (BioGRID) [PMID 35831314]; TSC22D1 (IntAct/BioGRID) [PMID 17353931]; TSR1 (BioGRID) [PMID 22939629]; TUBGCP3 (BioGRID) [PMID 23443559]; UBC (BioGRID) [PMID 33141564]; UBR2 (BioGRID) [PMID 25582440]; UCHL5 (BioGRID) [PMID 21800051].
EPPK1 interacts with USP53 (BioGRID) [PMID 35654790]; VCP (BioGRID) [PMID 23443559]; VIM (IntAct/BioGRID) [PMID 28514442, 33961781, 34079125, 35271311]; VIRMA (BioGRID) [PMID 29507755]; WDR5 (BioGRID) [PMID 33022573]; WDR76 (BioGRID) [PMID 27248496, 31353912]; WDR83 (BioGRID) [PMID 33961781]; WRAP73 (IntAct) [PMID 17353931]; YWHAH (IntAct/BioGRID) [PMID 26496610]; YWHAQ (IntAct/BioGRID) [PMID 28514442, 33961781]; ZC3HC1 (BioGRID) [PMID 33961781]; ZNF598 (BioGRID) [PMID 28685749]; ZSCAN12 (IntAct/BioGRID) [PMID 28514442, 33961781]; ZSCAN20 (BioGRID) [PMID 26186194, 33961781].